# BL2385 (ERCC4)

Organism: Homo sapiens
Source: Harmonizome dataset NURSA Protein Complexes
Set type: protein complex
Association: protein-protein complex associations by identification of protein in complex recovered using IP-MS
Measurement: protein complex by immuno-precipitation followed by mass spectrometry

Genes (322):
ACTB, ACTC1, ACTL6A, ADAT2, AIP, AKAP8, ALYREF, ANLN, ANXA2, API5, ARHGEF2, ARHGEF6, ARHGEF7, ARID4B, B3GLCT, BABAM1, BCAS2, BRCC3, BRMS1, C4B, CBX8, CCT5, CCT6A, CCT8, CD2AP,
CDC42EP4, CDC5L, CDC6, CEP170, CHD4, CHD6, CHERP, CIT, CKAP5, CLASP1, CLASP2, CNOT1, CNOT12, CNOT7, CSE1L, CSTA, CTNNAL1, DCD, DDX17, DDX18, DDX21, DDX39A, DDX3Y, DDX5, DDX50,
DDX52, DHX15, DHX9, DIDO1, DKC1, DLST, DMAP1, DNM2, DNTTIP1, DOCK5, DOCK7, DSP, DYNLL2, DYSF, EEF1A1, EEF1A2, EIF3F, EIF4A1, EIF4A2, EIF4A3, EIF4G1, ELAVL1, EME1, ERCC1, ERCC4,
EXOSC1, EXOSC10, EXOSC6, EXOSC9, FBL, FIP1L1, FLYWCH2, FOXK2, FUBP1, FUBP3, FYTTD1, G3BP2, GAPDH, GATAD2A, GATAD2B, GCN1, GIT1, GNL3L, GTF2I, GTF3C1, GTF3C3, H1-1, H1-10, H1-3, HCFC1,
HDAC1, HDDC3, HLTF, HMG20B, HNRNPA1, HNRNPD, HNRNPF, HNRNPH2, HNRNPK, HNRNPM, HNRNPR, HNRNPU, HSP90AA1, HSP90AB1, HSP90B1, HSPA1B, HSPA1L, HSPA2, HSPA5, HSPA6, HSPA8, HSPA9, HSPB1, HSPD1, HYDIN,
ING1, INTS1, INTS11, INTS4, INTS5, INTS7, IQGAP1, IRF2BP2, KANK1, KANK2, KAT8, KCTD3, KDM1A, KHDRBS1, KIF23, KIFC1, KPNB1, L3MBTL3, LMNA, MAGED2, MAST3, MATR3, MDC1, MECP2, MED30,
MED4, MKI67, MOB1A, MRE11, MRPL39, MSL2, MSL3, MTA1, MTA2, MUS81, MYH9, NACA, NCBP1, NCBP3, NCOR1, NDRG1, NEFM, NFATC2IP, NIBAN2, NOLC1, NOP56, NOP58, NOP9, NPM1, NR2C2,
NUCLEOLIN, NUMA1, NUP107, NUP153, NUP62, NUP98, ODF2, ORC3, OXSR1, PARP1, PATL1, PBRM1, PCBP1, PCBP2, PDS5A, PHF21A, PHF8, PLOD3, PNO1, POLDIP3, POLR1G, PPFIA1, PPFIA2, PPFIA4, PPFIBP1,
PPP1CC, PPP2R1A, PRDX1, PRDX2, PRDX6, PRPF8, PRRC2C, PSME3, PTBP1, PUF60, PUM1, QSER1, RACGAP1, RANGAP1, RAPGEF6, RBM14, RBM15, RBM25, RBM39, RBMXL1, RCN1, RCOR1, RFC2, RFC3, RFC4,
RFC5, RFX5, RIF1, RIN1, RPL10, RPL10A, RPL11, RPL13, RPL13A, RPL15, RPL18, RPL19, RPL3, RPL6, RPL7, RPL7A, RPL8, RPL9, RPLP0, RPP38, RPS2, RPS27A, RPS4X, RPS4Y1, RPS6,
RPS6KB2, RPS8, RPS9, RREB1, RRN3, RSBN1L, RUVBL1, RUVBL2, RXRB, SAMD1, SAR1A, SCAF11, SCRIB, SEC16A, SEPTIN2, SEPTIN7, SEPTIN8, SEPTIN9, SHKBP1, SIN3A, SLX1B, SLX4, SLX4IP, SMARCA4, SMARCA5,
SMARCC2, SNRNP200, SP1, SYDE1, SYMPK, TAF5L, TAF6, TARDBP, TBL1XR1, TCOF1, TERF2IP, TGIF1, TMPO, TOP1, TOP2A, TOP2B, TPI1, TPX2, TRIM3, TRIM33, TRIP13, TUBA1B, TUBA1C, TUBA3E, TUBB,
TUBB2A, TUBB4B, TUBB6, U2AF2, U2SURP, UBA52, UBE2S, UIMC1, USP39, UTP18, VIM, VPS52, WDR5, XPO1, XRCC5, XRCC6, YWHAE, ZFC3H1, ZMYND8, ZNF326, ZNF592, ZNF687
